# GRK1 human kinase ARCHS4 coexpression

Organism: Homo sapiens
Source: Enrichr library ARCHS4 Kinases Coexp
Set type: genes whose expression correlates most with the named gene across public RNA-seq samples
Resource: http://amp.pharm.mssm.edu/archs4

Genes (299):
CNKSR2, PROM1, C1QL2, CRX, CNGB3, UNC13C, PLEKHB1, PDE6H, SEPTIN4, PDE6B, DOC2B, ABCA4, FRMPD2, CPLX3, MADD, CLUL1, RASGRF2, PDE6G, RALGAPA1P1, DRD2, SART3, SNCB, NETO1, PRPH2, RDH12,
NEURL1, FMN1, PDE6A, RRH, PRCD, RLBP1, PDE6C, WNK2, GNB1, PDZD2, GPX3, PPIP5K1, ZAN, SRCAP, ZNF844, TAFA3, CIMAP1A, KCTD14, USP2, RBP3, LHX9, USH2A, BTBD17, PLCG2, PDC,
RP1, FAM169A, CPLX4, SV2B, SEC14L2, GBA2, MGARP, NRL, ADH5P3, MTATP6P1, SIK2, ABCG4, KCTD9P4, STX3, GNGT1, CDC42EP4, PRIMA1, PLCD4, CIPC, AGPAT3, RD3, ZDHHC5, GUCY2F, RAB3IP, PCBP3,
DDC, MXRA7, RORB, UBAP1L, RPE65, ANKRD33B, AC009299.4, MFRP, VSX2, KCNV2, KCNB1, TMEM108, RS1, TULP1, CHRNA3, RHBDD2, CTD-2207O23.10, RP11-429P3.2, RAB9B, CABP4, FSCN2, BBS10, UNC119, ABHD14A, RIMS2,
CRABP1, ASH1L, GPR179, RGS8, TMEM237, STK35, SLC16A8, SYP, DSCAML1, RGR, PTPRU, MCF2L2, ANKRD33, DGKE, NRTN, SLC6A9, SAMD11, ARHGEF9, NMUR1, SAG, PRPF8, SEC14L1P1, ZNF382, KCNJ14, MTND5P19,
PCBP4, MOK, DNAH2, CNGB1, ADCY1, ATP1A3, NEUROD4, FAM222A, SLC23A2, MYO7A, CNGA1, ENO2, POLR1B, REEP6, IMPG1, ESPN, GPALPP1, CDNF, ZNF343, HMX1, MAK, FBXL2, FRZB, SLC24A1, GNB3,
OSBP2, CLCN4, LBHD1, ONECUT2, CDHR1, STXBP1, SCAMP5, CASZ1, CAMK1D, PAQR4, FOLH1, RTBDN, RP11-611L7.2, FRMPD1, SIX6, RP11-61L23.2, RDH8, ANO2, GUCA1C, GLB1L2, ATP8A2, LHFPL4, RHO, GCK, ATP1B2,
GNAT2, PRR36, PDHX, GUCA1A, KCNB2, PCARE, GRTP1, ATP6V0A1, SPTBN5, EGFLAM, CACNA1F, RP1L1, PLA2G4C, PGAM1P4, IGSF9, SLC4A5, GRAMD1B, OR13A1, CLIP3, WHRN, SGIP1, BTF3P8, ZMYND19, TULP4, SLC17A7,
ELOVL4, CACNA2D4, AGAP1, VAX2, SLC38A3, DSPP, PDZPH1P, ZNF385A, OPHN1, KIAA1614, VOPP1, SYNGR4, MTCO1P1, AANAT, PLCH2, ROM1, GRM6, LGALSL, NRXN3, MTCL1, ARR3, DRD4, AIPL1, GUCY2D, AMIGO1,
NR1D1, STEAP2, SAMD7, VSX1, PPFIA2, GAB4, POTEB, VAMP2, USP9Y, STAC2, RTN4RL1, ATXN3, CABP5, RP5-1132H15.2, CAMSAP1, SLCO6A1, SLC39A12, OVOS2P, RAX2, UBE2QL1, TCAF2P1, GRINA, AC018442.1, NXNL1, UNC13B,
MEIS3P1, NCOA1, BHLHE41, RP11-274J7.3, ESRRB, ADD1, THSD7B, CACNA1A, SLC6A6, GABRR1, LRFN2, RALGAPA1, CDK5R2, DEFB119, GUCA1B, MINAR1, COBLL1, IMPG2, ZNF385B, TLCD3B, SLC1A7, CORO2B, LRIT2, RPGRIP1, CDR1,
HSPE1P9, RP4-791K14.2, TMEM215, ALMS1, MAPK4, GNAZ, VAT1L, ARL3, NR2E3, IQSEC1, CCDC85C, RAB3A, C5orf67, MPP4, RGS9BP, EPB41L2, ACSM5P1, WDTC1, PTPN13, TUB, ELSPBP1, RCVRN, FRY, HCN1
